Set: protein serine/threonine phosphatase activity
Species: Homo sapiens
Database: Harmonizome dataset GO Molecular Function Annotations
Description: Catalysis of the reaction: protein serine phosphate + H2O = protein serine + phosphate, and protein threonine phosphate + H2O = protein threonine + phosphate. (Gene Ontology, GO_0004722)
Link: http://amigo.geneontology.org/amigo/term/GO:0004722
Set type: molecular function
Association: gene-molecular function associations from curated gene annotations
Measurement: association by literature curation

Genes (50):
CAMK2G, CDC14B, CDKN3, CTDNEP1, CTDP1, CTDSP1, CTDSP2, CYCS, ILKAP, LCK, MTMR3, MTMR4, MTMR6, PDP1, PDP2, PGAM5, PHLPP2, PPA2, PPEF1, PPEF2, PPM1A, PPM1B, PPM1D, PPM1E, PPM1F,
PPM1G, PPM1J, PPM1K, PPM1L, PPM1M, PPP1CA, PPP1CB, PPP1CC, PPP1R3C, PPP1R3D, PPP2CA, PPP2CB, PPP2R1A, PPP2R2A, PPP2R5D, PPP3CA, PPP3CB, PPP3R1, PPP4C, PPP5C, PPP6C, PTEN, RPAP2, SSU72, TIMM50
